# nuclear periphery

Organism: Sus scrofa
Source: Gene Ontology annotations
Aspect: cellular component
Evidence codes: IBA biological aspect of ancestor; IEA electronic annotation

The portion of the nuclear lumen proximal to the inner nuclear membrane.

Genes annotated directly (3):
- MSX1 (msh homeobox 1): is active in, IEA
- ANAPC4 (anaphase promoting complex subunit 4): is active in, IBA
- FANCE (FA complementation group E): is active in, IEA

Genes annotated directly: located in, IEA (9):
- MAP2 (microtubule associated protein 2)
- NUP98 (nucleoporin 98 and 96 precursor)
- NUP153 (nucleoporin 153)
- ATF4 (activating transcription factor 4)
- PIAS1 (protein inhibitor of activated STAT 1)
- NUP93 (nucleoporin 93)
- NUP107 (nucleoporin 107)
- TPR (translocated promoter region, nuclear basket protein)
- LMNB1 (lamin B1)

Further genes annotated to more specific terms (7):
- FAM111B (FAM111 trypsin like peptidase B)
- HLCS (holocarboxylase synthetase)
- LMNA (lamin A/C)
- LMNB2 (lamin B2)
- LMNTD2 (lamin tail domain containing 2)
- RNF220 (ring finger protein 220)
- SUV39H1 (SUV39H1 histone lysine methyltransferase)

Identifier: GO:0034399
Parent terms: is a cellular anatomical structure; part of nuclear lumen
Child terms with annotated genes: nuclear lamina (8)
